Gene set: positive regulation of protein serine/threonine kinase activity (GO:0071902)
Species: Drosophila melanogaster
Database: FlyEnrichr library GO Biological Process GeneRIF Predicted zscore
Set type: genes predicted for the term from their co-expression with genes already linked to it

Genes (30):
- Tollo (tollo)
- pbl (pebble)
- pzg (putzig)
- Cap-D2 (CAP-D2 condensin subunit)
- XNP (XNP)
- jumu (jumeau)
- Inx2 (Innexin 2)
- robo2 (roundabout 2)
- Atac2 (Ada2a-containing complex component 2)
- exd (extradenticle)
- Dlish (Dachs ligand with SH3s)
- Su(var)205 (Suppressor of variegation 205)
- ihog (interference hedgehog)
- Su(var)3-9 (Suppressor of variegation 3-9)
- Chro (Chromator)
- Lam (Lamin)
- Cep135 (Centrosomal protein 135kDa)
- wls (wntless)
- Bub3 (Bub3)
- Lac (Lachesin)
- wg (wingless)
- HDAC1 (Histone deacetylase 1)
- ptc (patched)
- alpha-Cat (alpha Catenin)
- Uba2 (Ubiquitin-like activating enzyme 2)
- shg (shotgun)
- Cbp80 (cap binding protein 80)
- CtBP (C-terminal Binding Protein)
- Inx3 (Innexin 3)
- fj (four-jointed)
